methanethiol oxidase activity
Mus musculus, Gene Ontology annotations

Catalysis of the reaction: methanethiol + O2 + H2O = hydrogen sulfide + formaldehyde + H2O2 + H+.

Identifier: GO:0018549
Parent terms: is a oxidoreductase activity, acting on a sulfur group of donors, oxygen as acceptor
Aspect: molecular function
Evidence codes: EXP inferred from experiment; IEA electronic annotation; ISO sequence orthology

Genes annotated directly (2):
- Selenbp1 (selenium binding protein 1): enables, EXP PMID:29255262; IEA; ISO
- Selenbp2 (selenium binding protein 2): enables, ISO
